RNA polymerase I transcription regulatory region sequence-specific DNA binding
Saccharomyces cerevisiae S288C, Gene Ontology annotations

Binding to a specific sequence of DNA that is part of a regulatory region that controls the transcription of a gene or cistron by RNA polymerase I.

Identifier: GO:0001163
Parent terms: is a transcription cis-regulatory region binding
Child terms with annotated genes: RNA polymerase I core promoter sequence-specific DNA binding (2); RNA polymerase I cis-regulatory region sequence-specific DNA binding (3)
Aspect: molecular function
Evidence codes: IDA direct assay; IPI physical interaction

Genes annotated directly (1):
- RRN6 (Rrn6p): enables, IDA PMID:20421203

Complexes and other annotated entities (1):
- DNA-directed RNA Polymerase I complex: enables, IPI PMID:18160037

Further genes annotated to more specific terms (5):
RRN7, UAF30, TRI1, RRN10, RRN11
